Relations of Saccharomyces cerevisiae CDC123 in curated interaction databases, through Pathway Commons

CDC123 interacts with ARL3 (IntAct) [PMID 16554755]; CCR4 (BioGRID) [PMID 29158339]; CCT4 (IntAct) [PMID 16429126]; CPA2 (IntAct) [PMID 16429126]; LSG1 (IntAct) [PMID 16429126]; NMD3 (IntAct) [PMID 16429126]; PIM1 (IntAct) [PMID 16429126]; PRO1 (IntAct) [PMID 16429126]; RPL13A (IntAct) [PMID 16429126]; RPL18A (IntAct) [PMID 16429126]; RPL27A (IntAct) [PMID 16429126]; RPL35A (IntAct) [PMID 16429126]; RPL36A (IntAct) [PMID 16429126]; RPS20 (IntAct) [PMID 16429126]; SSA2 (IntAct) [PMID 19536198]; TOP2 (IntAct) [PMID 16429126]; TPI1 (IntAct) [PMID 16429126]; TPS2 (IntAct/BioGRID) [PMID 16554755]; VAC14 (IntAct/BioGRID) [PMID 10688190].